Organism: Mus musculus
Source: UniBind robust binding sites (part 1 of 2)
Method: ChIP-seq peaks with a well-placed motif match, within 1000 bases of a transcription start site; from most of the collection's experiments

Genes with a site, most supported first (5480):
Lypla1, Gm37988, Tcea1, Pcmtd1, Rrs1, Mybl1, Cspp1, Ncoa2, Tram1, Lactb2, Tram2, Gm28287, ENSMUSG00000102766, Smap1, Phf3, Ptp4a1, Zfp451, Dst, Bend6, Fam168b, Hs6st1, Uggt1, Arid5a, Kansl3, Cnnm4,
Cnnm3, Tsga10, Gm26805, Rev1, Creg2, ENSMUSG00000097083, Slc9a2, Nck2, Tex30, Slc39a10, Nabp1, Myo1b, Stk17b, Ankrd44, Hspd1, Hspe1, Boll, Plcl1, Bzw1, Stradb, Trak2, Bmpr2, Fam117b, Abi2, Raph1,
Pard3b, Ino80d, Ino80dos, Ccnyl1, 2810408I11Rik, Kansl1l, Mreg, Tns1, Arpc2, Tmbim1, Ttll4, Cnppd1, Obsl1, Dock10, Irs1, Agfg1, ENSMUSG00000093782, 2810459M11Rik, Nucleolin, ENSMUSG00000073627, Atg16l1, Dgkd, Gm19582, Usp40, Arl4c,
Sh3bp4, Agap1, Gbx2, LOC102637806, Lrrfip1, Ilkap, Hes6, Hdac4, Gpc1, Rnpepl1, 5033417F24Rik, Sned1, Septin2, Hdlbp, Sept2, Farp2, St8sia4, Macir, Pam, Zcchc2, Kdsr, Inhbb, Ralb, Ptpn4, Insig2,
Gm37174, Ccnt2, 2900009J06Rik, Ubxn4, Dyrk3, Rassf5, Srgap2, Slc45a3, Gm29103, Elk4, Cdk18, Gm29629, Lemd1, Blacat1, Klhdc8a, Pik3c2b, Ppp1r15b, Gm26616, Cyb5r1, Adipor1, Rabif, Syt2, Gm26783, Arl8a, Nav1,
ENSMUSG00000054412, Phlda3, Gpr25, Camsap2, Ddx59, 9230116N13Rik, Nek7, Zbtb41, Cdc73, Uchl5, Ro60, Gm29170, Tpr, Odr4, Ivns1abp, ENSMUSG00000100954, Rnf2, Edem3, 2810414N06Rik, Tsen15, Colgalt2, Rgl1, Arpc5, Smg7, Lamc1,
Shcbp1l, Glul, Teddm2, Mir8114, Ier5, Stx6, Acbd6, Tor1aip1, Tor1aip2, Abl2, ENSMUSG00000049881, Rasal2, Cacybp, 4933417C20Rik, Suco, Prrc2c, Slc19a2, Atp1b1, Rcsd1, Creg1, Pou2f1, Gm26665, Tada1, Uck2, ENSMUSG00000102909,
Gm6345, Nos1ap, Fh1, Opn3, Chml, Akt3, Adss2, 4930527J03Rik, Cox20, ENSMUSG00000086350, Hnrnpu, Kif26b, Sccpdh, Coq8a, Itpkb, ENSMUSG00000055676, Parp1, H3f3a, H3f3aos, Lbr, Degs1, Susd4, Dusp10, 1700056E22Rik, Hlx,
Rab3gap2, Iars2, Gm37785, Eprs1, ENSMUSG00000097261, Tgfb2, Gm29491, Smyd2, Batf3, Nenf, Pacc1, Ppp2r5a, Lpgat1, Hhat, Mthfd1l, Cnksr3, Pcmt1, Ust, Rab32, Shprh, Fbxo30, ENSMUSG00000097007, Epm2a, Utrn, Phactr2,
Aig1, Adgrg6, ENSMUSG00000111888, Heca, Reps1, Nhsl1, Map3k5, Bclaf1, ENSMUSG00000069713, Ahi1, Myb, Enpp1, Epb41l2, L3mbtl3, Rnf146, Gm30698, Trmt11, Ncoa7, Hey2, Rwdd1, Gm48045, Rev3l, Traf3ip2os1, Slc60a2b, ENSMUSG00000097890,
Cep57l1, Sesn1, Snx3, Sec63, Cd24a, Prdm1, Prep, Hace1, Ascc3, Gopc, Gm47580, Cep85l, Gm47641, Mcm9, Man1a, Gm16998, Serinc1, Lims1, P4ha1, Chst3, Sgpl1, Eif4ebp2, Lrrc20, Sar1a, ENSMUSG00000112581,
Hk1, Hk1os, Vps26a, Ddx50, Stox1, Ccar1, Dna2, Hnrnph3, Pbld2, Sirt1, Reep3, Jmjd1c, Nrbf2, Ado, Ccdc6, Ube2d1, Gnaz, Slx9, Sumo3, Gm49325, Pfkl, Trappc10, Pdxk, Mier2, Bsg,
Gm25794, Hcn2, Ptbp1, E130317F20Rik, Plppr3, Gpx4, Cbarp, Pwwp3a, Dazap1, Mbd3, Klf16, Adat3, Scamp4, Dot1l, Sf3a2, Plekhj1, Thop1, Zfr2, Pip5k1c, Fzr1, Nfic, Hcfc2, Chst11, Slc41a2, Nopchap1,
Washc4, Nuak1, Gm47962, Ckap4, Cry1, Rtcb, Fbxo7, ENSMUSG00000097692, Hsp90b1, Ttc41, ENSMUSG00000092686, ENSMUSG00000054027, Ascl1, Dram1, Ikbip, Apaf1, Tmpo, Cdk17, Cep83, Cep83os, Plxnc1, Socs2, 5730420D15Rik, Ube2n, Eea1,
Ppp1r12a, Osbpl8, Nap1l1, Tbc1d15, Zfc3h1, Rab3ip, ENSMUSG00000112627, Yeats4, Gm48772, Cpsf6, Mdm2, Slc35e3, Dyrk2, Irak3, Hmga2, Lemd3, Gm48435, Tbk1, Xpot, D930020B18Rik, Kics2, Rxylt1, Mirlet7i, ENSMUSG00000112237, Usp15,
ENSMUSG00000099088, Gm4129, Lrig3, Atp23, Tsfm, B4galnt1, R3hdm2, Stat6, Ptges3, Coq10a, Ankrd52, ENSMUSG00000088393, Pa2g4, Patz1, Morc2a, Tug1, Osbp2, Nefh, Kremen1, Znrf3, Urgcp, Ube2d-ps, Ykt6, Ogdh, Ppia,
ENSMUSG00000086839, Purb, Ccm2, Tns3, Ikzf1, ENSMUSG00000085652, Ppp3r1, Actr2, Cep68, Peli1, Tmem17, ENSMUSG00000085665, Xpo1, Usp34, Sanbr, Rel, Ccdc88a, Rhbdf1, Nprl3, Sh3pxd2b, Stk10, Npm1, Pwwp2a, Clint1, Lsm11,
Mgat1, Rasgef1c, Rnf130, Gm26542, Canx, Adamts2, ENSMUSG00000085564, Hnrnpab, Rmnd5b, N4bp3, D930048N14Rik, Sec24a, Skp1, Vdac1, Hspa4, Uqcrq, Gm12212, Rad50, Carinh, Slc22a4, Fnip1, Hint1, Tnip1, G3bp1, Larp1,
Cnot8, Zfp692, Zfp672, ENSMUSG00000087347, Rnf187, Trim17, H2ac25, H2bc26, ENSMUSG00000106175, Trim11, 2310058D17Rik, Iba57, 2310033P09Rik, ENSMUSG00000072898, Mprip, Nt5m, Rai1, Alkbh5, Llgl1, Flii, Shmt1, Tmem11, Natd1, Map2k3, Map2k3os,
Usp22, Aldh3a2, Mapk7, Epn2, Ulk2, Akap10, Specc1, Zswim7, Ttc19, Cenpv, Ubb, ENSMUSG00000087120, Pmp22, Map2k4, Zkscan6, Fxr2, Eif4a1, Senp3, Tnfsf13os, Tnfsfm13, Tnfsf12, Nlgn2, Bacc1, Arrb2, Mink1,
Pfn1, Kif1c, Inca1, Zfp3, Rabep1, C1qbp, Smtnl2, Spns2, P2rx5, Cluh, Pafah1b1, Sgsm2, Srr, Smg6, Mir212, 1700016P03Rik, Pitpna, Doc2b, Tlcd3a, Abr, Cpd, Ssh2, Coro6, Abhd15, Taok1,
Dhrs13, Dhrs13os, Tlcd1, Mir7653, Bltp2, Tmem97, Mir193a, Crlf3, Rhot1, Lig3, Gm11423, Dusp14, Aatf, Lhx1, Dhrs11, 4930502E09Rik, Myo19, Pigw, Rnft1, Trim37, Gm11491, ENSMUSG00000098925, ENSMUSG00000105115, Mtmr4, Supt4a,
Dynll2, Srsf1, Gm11508, Msi2, C030037D09Rik, Akap1, Dgke, Nog, ENSMUSG00000085798, Utp18, Mbtd1, Tob1, Luc7l3, Xylt2, Gm11542, Dlx4, Zfp652, Zfp652os, Phospho1, ENSMUSG00000085578, 4833417C18Rik, Tbkbp1, Kpnb1, Mrpl45, Epop,
ENSMUSG00000085586, ENSMUSG00000093004, Pcgf2, Pip4k2b, Mir8102, Lasp1, Cacnb1, Gm11629, Stac2, Fbxl20, Ikzf3, Rara, P3h4, Odad4, Cnp, Kcnh4, Stat5b, Naglu, Vat1, Dusp3, Cfap97d1, Atxn7l3, Ubtf, Slc25a39, Gpatch8,
Dcakd, Map3k14, ENSMUSG00000078635, Arhgap27, Rprml, Gosr2, C130046K22Rik, Nsf, Mapt, Kansl1, Itgb3, Cyb561, Gm9910, Ern1, Cep95, Ddx5, 1810010H24Rik, Helz, ENSMUSG00000059706, Prkca, Gna13, Gm11696, Arsg, Slc16a6, Prkar1a,
Fam20a, Abca5, Sstr2, Mtnap1, Vcf1, Ttyh2, Gprc5c, Nat9, Slc38a12, Jpt1, Tsen54, H3f3b, Trim47, Trim65, Acox1, Ten1, Ubald2, Srsf2, Snhg20, ENSMUSG00000088529, Mir6516, Tnrc6c, Socs3, Pgs1, Usp36,
Cbx2, Cbx4, Mir1932, Rptor, Baiap2, Gm11767, Bahcc1, 0610009L18Rik, Actg1, P4hb, Arhgdia, ENSMUSG00000102881, Alyref, Anapc11, Mafg, Notum, Fasn, Slc16a3, Metrnl, Rab10, Asxl2, 1110002L01Rik, Dtnb, Dnmt3a, Ubxn2a,
Rhob, Pum2, Sdc1, ENSMUSG00000096940, Ttc32, Smc6, Gen1, Cyria, E2f6, Odc1, Gm49326, ENSMUSG00000069755, 3110053B16Rik, Asap2, Grhl1, Klf11, Rnf144a, Mir6538, Bcap29, Prkar2b, Nampt, Sypl1, 4933406C10Rik, Snx13, Ahr,
Gm48236, Dock4, Zfp277, Stxbp6, G2e3, Dtd2, Arhgap5, Sptssa, Cfl2, ENSMUSG00000113209, Psma6, Brms1l, Mipol1, Prps1l3, Mia2, Fkbp3, Klhdc1, Arf6, ENSMUSG00000052673, Vcpkmt, L2hgdh, Dmac2l, Sav1, Nin, Tmx1,
Frmd6, ENSMUSG00000113900, Arid4a, 3110056K07Rik, Ppm1a, Prkch, Hif1a, Wdr89, Syne2, Zbtb1, Hspa2, 4930426I24Rik, Max, Fut8, ENSMUSG00000112150, Gphn, Gm48226, ENSMUSG00000097729, Actn1, Gm47766, Dcaf5, Gm26796, Smoc1, Map3k9, ENSMUSG00000113303,
Sipa1l1, Gm48242, Riox1, Gm26571, Acot2, Acot1, Acot4, ENSMUSG00000113475, Acot3, Gm40474, Acot5, Acot6, Pnma1, Mideas, Entpd5, Bbof1, Tmed10, Gm47819, Jdp2, Gm47863, Ttll5, Erg28, Vash1, Angel1, Irf2bpl,
Tmed8, Samd15, Gtf2a1, Flrt2, Eml5, Calm1, Ccdc88c, Ppp4r3a, D130020L05Rik, Rin3, Itpk1, Btbd7, Dicer1, Glrx5, ENSMUSG00000113722, Ccnk, Setd3, Ccdc85c, Hsp90aa1, Zfp839, Ankrd9, Rcor1, Cdc42bpb, Coa8, Bag5,
Klc1, Ppp1r13b, Tmem179, Inf2, Adss1, Siva1, Akt1, Zbtb42, ENSMUSG00000103898, Clba1, Brf1, 9230104M06Rik, Pacs2, Cdca7l, Sp8, Tasor2, Pfkp, Larp4b, Zmynd11, Edaradd, Lyst, B3galnt2, Cdk13, Stard3nl, Gm42683,
Trim27, H2ac15, H2bc15, ENSMUSG00000105580, Prss16, H2bc4, H2ac6, ENSMUSG00000104997, H2ac4, H3c2, ENSMUSG00000106203, BC005537, Acot13, Tdp2, Mrs2, E2f3, Dusp22, Gmds, ENSMUSG00000113965, Wrnip1, D930007J09Rik, Ripk1, Serpinb6a, Pxdc1, Gm15908,
Prpf4b, ENSMUSG00000113170, Ssr1, Dsp, ENSMUSG00000103789, Txndc5, Tmem170b, Hivep1, Nol7, Ranbp9, Mcur1, Cd83, Gm33195, Jarid2, Dtnbp1, Gmpr, Nup153, Kif13a, Tpmt, Kdm1b, Dek, ENSMUSG00000114681, ENSMUSG00000097375, Ptpdc1, Fam120a,
Card19, Cks2, Gadd45g, Diras2, Auh, Nfil3, Drd1, Cltb, Unc5a, Nsd1, Mxd3, B230219D22Rik, Macroh2a1, Smad5, ENSMUSG00000098328, ENSMUSG00000098614, ENSMUSG00000098732, Ubqln1, Qng1, Hnrnpk, Rmi1, ENSMUSG00000021557, ENSMUSG00000114526, Isca1, ENSMUSG00000089875,
Dapk1, Ptch1, ENSMUSG00000102282, Ercc6l2, Fastkd3, Mtrr, Tent4a, Srd5a1, Nsun2, Ice1, Clptm1l, Rhobtb3, Arrdc3, ENSMUSG00000089827, Cetn3, ENSMUSG00000097793, Mef2c, Ccnh, Rasa1, Ssbp2, Tent2, Homer1, Arsb, Gm47210, Scamp1,
Ap3b1, Gm9776, Wdr41, Aggf1, F2r, Iqgap2, Enc1, Fcho2, Tnpo1, Serf1, ENSMUSG00000097022, Slc30a5, Pik3r1, Mast4, Srek1, Erbin, Nln, Sgtb, Rnf180, ENSMUSG00000042590, Kif2a, 3830408C21Rik, Smim15, Gpbp1, Il6st,
Plpp1, Ccno, Mir449c, Cdc20b, Fst, Gm47040, Pelo, Gm10734, Kctd6, Slc4a7, Ngly1, Oxsm, Top2b, Gm48163, Nr1d2, Ube2e1, Ube2e2, Saysd1, Pofut4, Chchd1, ENSMUSG00000097577, Ndst2, Lrmda, Dennd6a, Appl1,
Tasor, Sfmbt1, Pbrm1, Gnl3, Bap1, Phf7, Capn7, Sh3bp5, Eaf1, Mettl6, Ankrd28, Ercc6, Arhgap22, Mapk8, Glud1, Shld2, Wapl, ENSMUSG00000115007, Tspan14, Txndc16, Gpr137c, Styx, Gnpnat1, Ddhd1, Mir5131,
Samd4, ENSMUSG00000115100, Fbxo34, Ktn1, ENSMUSG00000021846, Tmem260, Ap5m1, Exoc5, Parp2, Rpph1, Pip4p1, Ajuba, Ppp1r3e, Jph4, Dcaf11, ENSMUSG00000053588, Dhrs1, Nop9, Pspc1, Zmym5, 2410022M11Rik, Ift88, Il17d, Lats2, Gm49361,
Sap18, Mir3077, Ska3, Mrpl57, Fgf9, Rcbtb1, Cab39l, Setdb2, Nup58, Amer2, Sacs, Ebpl, Kpna3, Dleu2, Gm37820, Fam124a, Ints6, Pinx1, Fzd3, Zfp395, Gm48449, Trim35, 1700001G11Rik, Dpysl2, Gm5464,
Bnip3l, Rhobtb2, Slc39a14, Nudt18, Xpo7, Fndc3a, Rcbtb2, Lrch1, Cog3, Gtf2f2, Tsc22d1, Ccdc122, Lacc1, Dgkh, Wbp4, Elf1, Tdrd3, Bora, Mzt1, Pibf1, Dis3, Klf5, Tbc1d4, Mir5130, Kctd12,
Cln5, Pou4f1, Ndfip2, Mir17hg, Abcc4, Dzip1, Rap2a, Ipo5, Dock9, Tm9sf2, ENSMUSG00000085615, Zic2, 2610035F20Rik, Tmtc4, Fbxo4, Oxct1, ENSMUSG00000087221, Rictor, Lifr, Nadk2, Amacr, Npr3, Mtmr12, Drosha, 6030458C11Rik,
Basp1, Gm5468, Retreg1, Zfp622, Otulinl, Trio, Dap, Marchf6, Vps13b, Rnf19a, Zfp706, Gm26766, Klf10, Azin1, Gm49077, Atp6v1c1, Slc25a32, Dcaf13, Lrp12, Oxr1, ENSMUSG00000097232, Ebag9, Med30, Deptor, Gm9920,
Derl1, Atad2, Fam91a1, Mtss1, Trib1, Pvt1, ENSMUSG00000098998, Cyrib, Asap1, Efr3a, Ndrg1, ENSMUSG00000091412, ENSMUSG00000093387, Chrac1, Them6, ENSMUSG00000101132, Gm37042, Eef1d, Tigd5, Zfp623, Ccdc166, Plec, Hgh1, Zfp251, Rbfox2,
Txn2, Foxred2, ENSMUSG00000084864, Pdxp, Triobp, H1f0, Gm49544, Pla2g6, Maff, Kdelr3, Ddx17, Josd1, Nptxr, ENSMUSG00000116125, Sack1f, Sgsm3, Mrtfa, 4930483J18Rik, Ep300, ENSMUSG00000080527, ENSMUSG00000103520, Tef, Polr3h, Xrcc6, Desi1,
Snu13, Ccdc134, Srebf2, Shisa8, Cyb5r3, Gm49463, Parvb, Nup50, 5031439G07Rik, Siral2, Lncppara, Trmu, Gm49548, Zbed4, Pim3, Plxnb2, Sco2, Slc2a13, Yaf2, Zcrb1, Pphln1, Prickle1, 4833422M21Rik, Slc38a1, Slc38a2,
Tmem106c, Kansl2, Wnt10b, Gm49442, Tuba1b, ENSMUSG00000116223, Prph, Fmnl3, Nckap5l, Cox14, Cers5, Atf1, Slc11a2, Gm5475, Letmd1, ENSMUSG00000097827, Dazap2, ENSMUSG00000097093, Smagp, Eif4b, Rarg, Slc61a1, Sp1, ENSMUSG00000052414, Atf7,
Atp5mc2, Mir688, D930007P13Rik, Pde1b, Trap1, Crebbp, Rogdi, Glyr1, Ubn1, Alg1, Eef2kmt, Hapstr1, Socs1, Rmi2, Litaf, Zc3h7a, Gspt1, Mir1945, Snx29, Parn, Rrn3, Mpv17l, Abcc1, Cebpd, Yars2,
Fgd4, Ypel1, Sdf2l1, Rimbp3, Hic2, Gm49573, Crkl, Thap7, Gm49785, ENSMUSG00000116777, Dgcr2, Gm20518, Gsc2, Prodh, Rtn4r, Ranbp1, Trmt2a, Gnb1l, Rtl10, Yeats2, Camk2n2, Clcn2, Polr2h, Vps8, Tmem41a,
Igf2bp2, Dgkg, Lpp, Il1rap, Ccdc50, Gm26569, Fam43a, Xxylt1, Ppp1r2, Wdr53, Fbxo45, Pcyt1a, Tfrc, Fyttd1, Rubcn, Heg1, Itgb5, Pdia5, Kpna1, ENSMUSG00000086324, Fam162a, Mix23, Lrrc58, Adprh, ENSMUSG00000097576,
Naa50, Atp6v1a, Spice1, Boc, Mir3081, Rmp64, Gtpbp8, Abhd10, Plcxd2, Cd47, Bbx, Nxpe3, Tomm70a, Filip1l, Riox2, Arl6, 4930547E14Rik, Cggbp1, Gbe1, Nrip1, Usp25, Btg3, D16Ertd472e, Mir155hg, Mrpl39,
App, Sod1, Scaf4, Mis18a, Synj1, Paxbp1, 4931406G06Rik, Il10rb, Tmem50b, Donson, Gm10785, Mrps6, Slc5a3, Gm49711, Rcan1, Setd4, Cbr3, Dop1b, Morc3, ENSMUSG00000116927, Chaf1b, Hlcs, Pigp, Ttc3, Vps26c,
Dyrk1a, Ets2, Brwd1, ENSMUSG00000117289, C2cd2, Zbtb21, ENSMUSG00000116838, Ezr, Tagap1, Cep43, Qki, Map3k4, 4732491K20Rik, Igf2r, Afdn, Pdcd2, Rgmb, Riok2, Gm53028, Zfp213, Pkmyt1, Paqr4, Srrm2, Amdhd2, Tbc1d24,
Ccnf, Abca3, Abca17, Eci1, Pgp, Pkd1, Tsc2, Nthl1, Nherf2, Noxo1, Gfer, Mrps34, Eme2, Ift140, Cramp1, Telo2, Ube2i, Fbxl16, Wdr90, Mcrip2, Rab40c, Gm16278, Nme4, Axin1, Cuta,
Zbtb9, Gm50253, Itpr3, Lemd2, Hmga1, Gm49774, Nudt3, Gm49741, Pacsin1, Bltp3a, Taf11, Anks1, Gm49874, Fance, Rpl10a, Gm49889, Fkbp5, Srpk1, Mapk14, Brpf3, Gm49864, Stk38, Srsf3, Gm16196, ENSMUSG00000117050,
BC004004, Mtch1, Cmtr1, Wdr4, Gm50103, Pknox1, ENSMUSG00000093323, Gm50455, U2af1, Sik1, Hsf2bp, Rrp1b, ENSMUSG00000097305, Brd4, Gm26549, Hsd17b8, Brd2, Tap1, Psmb9, C2, Zbtb12, Lsm2, ENSMUSG00000073415, Vars1, Abcf1,
Gnl1, Prr3, Trim26, Or2i1, Cd2ap, Enpp4, Runx2, ENSMUSG00000073394, Supt3, Hsp90ab1, Vegfa, Zfp318, Cul9, Srf, Tbcc, Ccnd3, Foxp4, Rftn1, Satb1, Dpp9, Safb2, Safb, Ranbp3, Nrtn, Mllt1,
Efna5, Man2a1, Rab31, Ppp4r1, Ralbp1, ENSMUSG00000117335, Ankrd12, Ndufv2, Mtcl1, Gm49937, Ptprm, Arhgap28, Zbtb14, ENSMUSG00000117069, Lpin2, Smchd1, Spdya, Ypel5, Spast, Yipf4, Birc6, Fam98a, Crim1, ENSMUSG00000117648, Prkd3,
Cdc42ep3, Gm17315, Cyp1b1, Hnrnpll, Srsf7, Ttc39d, Arhgef33, Gm10190, Map4k3, ENSMUSG00000054957, Kcng3, Thada, Ppm1b, 1110020A21Rik, Six3, Gm28528, Prkce, Socs5, Mcfd2, Calm2, Msh2, Fbxo11, Foxn2, Zeb1, ENSMUSG00000063087,
ENSMUSG00000103138, Kif5b, ENSMUSG00000117519, Epc1, Gm18763, Wac, ENSMUSG00000117505, Ccny, Esco1, Mib1, Cables1, Mir1901, ENSMUSG00000097440, Rmc1, Npc1, Ttc39c, Gm50063, Osbpl1a, Taf4b, Kctd1, B4galt6, Rnf138, Nol4, Mapre2, Zfp397,
Galnt1, Slc39a6, Elp2, Fhod3, ENSMUSG00000054745, Map3k2, Bin1, ENSMUSG00000097413, Nrep, Gm10549, Apc, Gm10548, Reep5, Fam13b, Kdm3b, Egr1, Hspa9, Ctnna1, Sil1, Gm50149, Cxxc5, Pura, Cystm1, Hbegf, Diaph1,
Gnpda1, Ndfip1, Arhgap26, Gm15334, Nr3c1, Tcerg1, Ythdc2, Trim36, ENSMUSG00000103616, Ccdc112, Hsd17b4, Csnk1g3, Lmnb1, Marchf3, Slc12a2, Isoc1, Hmgxb3, Slc26a2, Arhgef37, Pcyox1l, Nedd4l, ENSMUSG00000114210, Malt1, Mppe1, Impa2,
Cidea, B430212C06Rik, Afg3l2, Prelid3a, Ptpn2, Rnmt, Mims1, 4930503L19Rik, Stard6, Poli, Mbd2, Smad4, Elac1, Me2, Mbd1, Smad7, Zbtb7c, Smad2, Ark2c, Adnp2, Naa12, Txnl4a, ENSMUSG00000097593, Ctdp1, Gm50209,
Nfatc1, Zfp516, Zfp407, Socs6, Cpt1a, Tesmin, 1810055G02Rik, Gm36608, Tcirg1, ENSMUSG00000097233, Kdm2a, Syt12, Lrfn4, Rbm4b, Rbm14, Gm21992, Pacs1, Efemp2, Ovol1, ENSMUSG00000117861, Ap5b1, Rela, Ltbp3, Pola2, Sac3d1,
Ehd1, Gm14963, Cdc42bpg, Nrxn2, Esrra, Kcnk4, Macrod1, Naa40, Rcor2, Spindoc, ENSMUSG00000099923, Rtn3, Atl3, Plaat5, Fads1, Dagla, Lrrc10b, Vps37c, Dtx4, Psat1, Cep78, C130060C02Rik, Vps13a, ENSMUSG00000046388, Carnmt1,
Zfand5, Cemip2, Klf9, Ptar1, Fxn, Dock8, Rcl1, Jak2, Ric1, A930007I19Rik, Ermp1, Uhrf2, Sgms1, Sgms1os1, Minpp1, Gm54639, Papss2, Atad1, Stambpl1, Hectd2, Tnks2, Fgfbp3, Btaf1, Hhex, Gm38345,
Ffar4, Slc35g1, Sorbs1, Tm9sf3, Pik3ap1, Lcor, Frat2, Pgam1, Avpi1, Marveld1, Cnnm1, Gm47936, Slc25a28, BC037704, Cutc, Cox15, Mrpl43, Twnk, Fbxw4, Ldb1, Pprc1, Nolc1, Trim8, Cnnm2, Nt5c2,
Ina, Pdcd11, Atp5mk, Sh3pxd2a, Slk, Xpnpep1, Mxi1, Pdcd4, Gpam, ENSMUSG00000118099, Tcf7l2, Dclre1a, Nhlrc2, Shtn1, Rab11fip2, ENSMUSG00000091378, Rpp38, Suv39h2, Bend7, Optn, Sec61a2, ENSMUSG00000085818, Pfkfb3, Gm37975, Vim,
Hacd1, Arl5b, Nsun6, Mllt10, Dnajc1, Bmi1, Otud1, Arhgap21, Gm13375, Pdss1, ENSMUSG00000069136, Ehmt1, Pnpla7, Mrpl41, Rnf208, Grin1, Uap1l1, Edf1, Nacc2, Qsox2, Gpsm1, Agpat2, Dipk1b, Med22, Rpl7a,
Gm23969, Surf4, Stkld1, Slc2a6, Vav2, Brd3, Wdr5, Gm25541, Gm13421, Setx, Sptan1, Set, Pkn3, Endog, Lrrc8a, ENSMUSG00000100747, Sh3glb2, Crat, Ptpa, Ier5l, Fnbp1, ENSMUSG00000050592, Bbln, Slc25a25, Naif1,
Eeig1, Fpgs, Stxbp1, Pbx3, Gapvd1, Psmd5, Phf19, Rab14, Gsn, Ggta1, Strbp, Dennd1a, Lhx2, Nek6, Qtman, Rbm43, Rif1, Arl5a, A430018G15Rik, Arl6ip6, Prpf40a, Nr4a2, Gpd2, ENSMUSG00000054181, Pkp4,
Tanc1, Marchf7, Stk39, Cers6, Gorasp2, Gm26558, Tlk1, Slc25a12, Metap1d, Itga6, Map3k20, Cdca7, Sp3os, Mtx2, Nfe2l2, Plekha3, Sestd1, Ube2e3, Itgav, Fam171b, Zdhhc5, Ptprj, Mtch2, Ptpmt1, ENSMUSG00000091037,
Celf1, ENSMUSG00000087018, Trp53i11, Ext2, Gm13889, Ldlrad3, Trim44, Slc1a2, Abtb2, Lmo2, Qser1, Rcn1, Lgr4, Slc12a6, ENSMUSG00000096764, Dph6, Gm13972, ENSMUSG00000099470, Gpr176, Ankrd63, Tyro3, Ehd4, Pdia3, Catsper2, Serf2,
Eif3j1, ENSMUSG00000104603, Spata5l1, Dut, Shc4, Eid1, Gabpb1, ENSMUSG00000098024, Trpm7, Sppl2a, Stard7, ENSMUSG00000103957, Dusp2, Zc3h6, Gm10762, Ttl, ENSMUSG00000087151, Chchd5, Slc20a1, Gm56350, Sirpa, Slc4a11, Dnaaf9, Cenpb, Pank2,
Gpcpd1, Mcm8, Trmt6, Plcb1, Btbd3, Tasp1, Bfsp1, Snx5, Mgme1, Kat14, Pet117, Ralgapa2, Acss1, E130215H24Rik, Entpd6, Fkbp1a, ENSMUSG00000087433, Srxn1, Csnk2a1, Rbck1, Sox12, 6820408C15Rik, Zcchc3, Pofut1, Plagl2,
Nol4l, Commd7, Mapre1, Snta1, Cbfa2t2, Raly, Ncoa6, Acss2, Phf20, Epb41l1, Dlgap4, 4930405A21Rik, Rab5if, 5430405H02Rik, Mtcl2, Samhd1, Rbl1, Rpn2, Mroh8, Src, Sack1d, Mafb, Srsf6, Tox2, Ttpal,
Dbndd2, Ncoa5, Cdh22, Trp53rka, Sulf2, Prex1, Trp53rkb, Arfgef2, Cse1l, Znfx1, Zfas1, Gm25878, ENSMUSG00000098430, Kcnb1, B4galt5, Snai1, ENSMUSG00000085914, Gm20431, Peds1, Gm14321, Ptpn1, Pard6b, Adnp, Rae1, Pmepa1,
Npepl1, Ctsz, Lsm14b, Hrh3, Gmeb2, Dnajc5, Pex2, Zfp704, Pag1, Snx16, E2f5, Ca2, Pde7a, ENSMUSG00000048106, Tbl1xr1, Gm43672, Fndc3b, Gpr160, Zmat3, Pik3ca, Mfn1, Ttc14, Fxr1, Gm43077, Atp11b,
Acad9, Spry1, Gm42922, Ankrd50, Intu, Hspa4l, Abhd18, 6430590A07Rik, Larp1b, Pgrmc2, Jade1, D3Ertd751e, Sclt1, Elf2, 4930577N17Rik, Setd7, 5031434O11Rik, Gm38200, Exosc8, Alg5, Spart, Tsc22d2, Siah2, 4930593A02Rik, Med12l,
Gm43570, P2ry1, ENSMUSG00000102564, Mir8120, Ccnl1, Gm37305, Rarres1, Trim59, Ppm1l, Rapgef2, 6430573P05Rik, Fnip2, 4930589L23Rik, Pdgfc, Trim2, Fhdc1, Rps3a1, Gm37933, Lrba, Dclk2, Hdgf, Mettl25b, Isg20l2, Nes, Naxe,
1700113A16Rik, Arhgef2, ENSMUSG00000093390, Khdc4, Gm43714, Ash1l, Dap3, Hcn3, Adam15, Ube2q1, 4632404H12Rik, She, Ltap1, Ubap2l, Gm53012, Dennd4b, Slc27a3, Npr1, Them4, Pogz, Cdc42se1, Mllt11, Mindy1, Mcl1, Rprd2,
Prpf3, Gm26594, Ciart, Anp32e, Plekho1, Otud7b, Bola1, H2ac21, H2ac20, Gm15444, ENSMUSG00000106431, H2ac19, ENSMUSG00000106587, H2ac18, Gm20634, ENSMUSG00000105610, ENSMUSG00000097299, ENSMUSG00000097539, Nudt17, Rnf115, Polr3c, Chd1l, Gm43075, Prkab2, Notch2,
Igsf3, Atp1a1, Csde1, Trim33, Rsbn1, Phtf1, Phtf1os, Slc16a1, Wnt2b, Ddx20, Lamtor5, Slc6a17, Ahcyl1, Csf1, Eeig2, Vav3, Prmt6, ENSMUSG00000105509, Cdc14a, Snx7, Ptbp2, Tlcd4, Abcd3, Pde5a, Usp53,
Sec24d, Camk2d, Neurog2, Tifa, Ap1ar, Gm43653, Fam241a, Gar1, Pla2g12a, Sec24b, Papss1, Ppa2, Gm43254, Cisd2, Ube2d3, 4930539J05Rik, Dnajb14, Trmt10a, Mttp, Tspan5, Lmo4, Selenof, Hs2st1, Sh3glb1, Odf2l,
Znhit6, Ddah1, Bcl10, Syde2, Mcoln2, Lpar3, Spata1, Gng5, Gm43573, Fubp1, Dnajb4, Negr1, ENSMUSG00000085084, Ptger3, Srsf11, Lyn, Bpnt2, Chd7, Asph, ENSMUSG00000092724, Plekhf2, Ccne2, Osgin2, Ripk2, Parail,
Cpne3, Wwp1, Fbxl4, Mms22l, ENSMUSG00000046219, Gm11906, Ankrd6, Rragd, Pm20d2, Pnrc1, Rars2, Orc3, Slc35a1, Zfp292, Dnaja1, Mir207, Bag1, Chmp5, Nfx1, Sigmar1, Rusc2, Ccdc107, Rmrp, Gne, Exosc3,
Slc25a51, Igfbpl1, Ncbp1, Tstd2, Xpa, Trmo, Anp32b, Coro2a, Tbc1d2, Gabbr2, Nr4a3, Tex10, Nipsnap3b, Slc44a1, Fsd1l, Rad23b, Klf4, Tmem245, Txn1, Svep1, Lpar1, Ecpas, Gng10, Susd1, Ptbp3,
ENSMUSG00000046145, Inip, Slc31a2, Whrn, Tmem268, Tle1, C630043F03Rik, Kdm4c, ENSMUSG00000085482, Zdhhc21, Psip1, Ccdc171, Bnc2, Cntln, Rps6, Mllt3, Gm12631, Gm13286, ENSMUSG00000086074, Gm49890, Cdkn2a, Tusc1, Plaa, Jun, Nfia,
Usp1, Atg4c, Pgm1, Ak4, Slc35d1, Usp24, Dhcr24, Ssbp3, Lrrc42, Ift25, Ndc1, Glis1, ENSMUSG00000092723, Zyg11a, Tut4, Cc2d1b, Gm12743, Kti12, Rnf11, 9630013D21Rik, Faf1, Foxd2, Foxd2os, Foxe3, Cmpk1,
Gm24045, Tal1, Mast2, Ipp, Gpbp1l1, Mutyh, Toe1, Hectd3, Eif2b3, Plk3, Rps8, Gm26330, Snord55, Slc2a1, Hivep3, Scmh1, Ctps1, Kcnq4, Zfp69, Pabpc4, Akirin1, Mycbp, Yrdc, 1110065P20Rik, Maneal,
Mrps15, Adprs, Ago3, Trim62, Rnf19b, 1700086P04Rik, Rbbp4, Zbtb8os, Txlna, Kpna6, Khdrbs1, Ptp4a2, Nkain1, Pum1, Sdc3, Srsf4, Ythdf2, Trnau1ap, Rcc1, Map3k6, Wdtc1, Hmgn2, Cep85, Stmn1, ENSMUSG00000092812,
Man1c1, Ldlrap1, Maco1, Tmem50a, Runx3, Clic4, Rcan3, Srsf10, Hnrnpr, ENSMUSG00000066178, Luzp1, Kdm1a, Hp1bp3, Sh2d5, Rcc2, Crocc, Fbxo42, ENSMUSG00000048406, Ddi2, Kazn, Dhrs3, Fbxo6, Exosc10, Srm, Pgd,
Ctnnbip1, Gm24381, Pik3cd, Tmem201, Slc25a33, Spsb1, H6pd, Gpr157, Errfi1, 1700045H11Rik, Park7, Per3, Phf13, Klhl21, Gm9768, Nol9, Tas1r1, Plekhg5, Espn, Acot7, Rpl22, A430005L14Rik, Tprg1l, Megf6, Ttc34,
Pex10, Ski, Gnb1, Nadk, Fndc10, Atad3a, Atad3aos, Ints11, Cptp, Sdf4, B3galt6, Noc2l, Krit1, Ankib1, Cyp51, Adam22, Dbf4, Slc25a40, Rundc3b, Abcb1b, Gm5106, Elapor2, Gm15734, Sema3c, Gm29254,
Phtf2, Tmem60, Rsbn1l, A630072M18Rik, Ptpn12, Napepld, Psmc2, Dnajc2, ENSMUSG00000086697, Gm55896, Agap3, ENSMUSG00000104190, Smarcd3, Rheb, Galnt11, ENSMUSG00000054116, 1700096K18Rik, Paxip1, Insig1, Gm26608, Rbm33, Ube3c, Selenoi, Slc5a6, Atraid,
Cad, Gm9924, Eif2b4, Snx17, Ppm1g, Rbks, Babam2, Fosl2, Ppp1cb, Gm43312, Ywhah, Ctbp1, Nkx1-1, Fam53a, ENSMUSG00000097271, Letm1, Nsd2, Nicol1, Nat8l, Mxd4, Zfyve28, Cfap99, Fam193a, Tnip2, Add1,
Mir7036b, Man2b2, Wdr1, Rab28, Qdpr, Lap3, Fam184b, 9630001P10Rik, Ncapg, 1600023N17Rik, Lcorl, ENSMUSG00000105459, Dhx15, 9230114K14Rik, Stim2, Pcdh7, 4932441J04Rik, Arap2, Tbc1d1, Fam114a1, Mir574, Smim14, Gm43552, ENSMUSG00000107195, Ube2k,
Pds5a, Rhoh, Rbm47, Gm26725, Bend4, ENSMUSG00000097840, ENSMUSG00000106832, Shisa3, ENSMUSG00000106947, Guf1, ENSMUSG00000107291, Fryl, Kit, Srd5a3, Tmem165, Ppat, Paics, Hopx, ENSMUSG00000087541, Rest, Igfbp7, Epha5, Ythdc1, Utp3, Grsf1,
Dck, Cox18, Cxcl2, G3bp2, Nup54, Scarb2, Septin11, Gm43173, Cnot6l, Bmp2k, Gm9484, Antxr2, Gm42759, Prdm8, ENSMUSG00000045238, Hnrnpd, Enoph1, Hnrnpdl, Sec31a, Coq2, Gpat3, ENSMUSG00000087611, Cds1, Wdfy3, ENSMUSG00000106492,
Ptpn13, Aff1, Klhl8, Nudt9, Mir5619, Gm43545, Lrrc8c, Lrrc8d, Zfp326, ENSMUSG00000099061, Gm29464, Zfp644, Gm28039, Tgfbr3, Gfi1, ENSMUSG00000090030, Dipk1a, ENSMUSG00000072769, Idua, Fgfrl1, Gtpbp6, Ankle2, ENSMUSG00000104970, Pgam5, Ep400,
Gm15559, Pitpnb, ENSMUSG00000099219, Gm27680, Srrd, Hps4, Coro1c, Ung, Git2, Sppl3, Unc119b, Srsf9, Rplp0, Bicdl1, Taok3, Fbxo21, ENSMUSG00000088085, Med13l, Tbx3, Acad12, Acad10, Brap, Atxn2, Sh2b3, Ppp1cc,
Pptc7, Fam216a, Gpn3, Atp2a2, Camkk2, Gm43684, Kdm2b, Tmem120b, Bcl7a, Clip1, Gm43797, Gm42651, Hip1r, Vps37b, ENSMUSG00000106261, Mphosph9, Mtrfr, Cdk2ap1, Kmt5a, Snrnp35, Tmed2, Ddx55, Ccdc92, Zfp664, Aacs,
Slc15a4, Gm43474, Ran, Nupr2, Vkorc1l1, Tpst1, Rabgef1, Gtf2ird2, Eif4h, Abhd11, Gm43372, Bcl7b, Baz1b, Fzd9, Pom121, Tmem120a, Ywhag, Ssc4d, Orai2, Sh2b2, Irs3, Mepce, Fam20c, Pdgfa, 6330403L08Rik,
Sun1, Adap1, Gpr146, Mafk, Snx8, Lfng, Gm43703, Iqce, Amz1, Sdk1, Actb, Spdye4b, Rbak, Zfp12, Kdelr2, Gm20635, Daglb, Rac1, Usp42, Bri3, Cdk8, Rpl21, Rasl11a, Gtf3a, Gsx1,
Flt3, Gm26597, Slc7a1, Ubl3, ENSMUSG00000087647, Hmgb1, N4bp2l1, Pds5b, ENSMUSG00000097321, Slc25a13, Tmem106b, Met, St7, ENSMUSG00000098525, ENSMUSG00000098567, ENSMUSG00000098874, Fam3c, Wasl, ENSMUSG00000043340, Gm42547, Prrt4, Impdh1, Hilpda, Flnc, Ahcyl2,
Klf14, Mkln1, Mkln1os, Akr1b1, Agbl3, Cyren, Nup205, Trim24, Zc3hav1l, Zc3hav1, Luc7l2, Klrg2, Hipk2, Kdm7a, Gm49041, Braf, Ssbp1, Tpk1, Ezh2, Zfp398, Zfp783, Repin1, Gm44965, Pals2, Gsdme,
Cycs, 5430402O13Rik, Cbx3, Snx10, Creb5, Chn2, 9130019P16Rik, Plekha8, Znrf2, Gars1, Kbtbd2, ENSMUSG00000108080, Nt5c3, Vmn1r4, Tigd2, Ccser1, ENSMUSG00000097924, Qrfprl, Gadd45a, E230016M11Rik, Serbp1, Rpia, Eif2ak3, Rmnd5a, Rnf103,
Chmp3, ENSMUSG00000107406, Kdm3a, Immt, Gm44771, Atoh8, Tmsb10, Pole4, Hk2, Mogs, Mthfd2, Gm43890, Tet3, B230319C09Rik, Nagk, Zfp638, Tprkb, Nat8f1, Efcc1, Gm44210, Rab43, Cnbp, ENSMUSG00000107798, Hmces, Gm26636

Transcription factor: Hes1 (hes family bHLH transcription factor 1)
